Macrophages, Pancreas
Homo sapiens, singleCellBase

Subtypes: Macrophages A; Macrophages B
Papers: Integrating microarray-based spatial transcriptomics and single-cell RNA-seq reveals tissue architecture in pancreatic ductal adenocarcinomas | Single-Nucleus and In Situ RNA-Sequencing Reveal Cell Topographies in the Human Pancreas
Tissue: Pancreas

Markers, PMID 31932730 (1):
- IL1B (interleukin 1 beta)

Markers, PMID 31932730 (2):
- CD163 (CD163 molecule)
- MS4A4A (membrane spanning 4-domains A4A)

Markers, PMID 33212097 (6):
- ZEB2 (zinc finger E-box binding homeobox 2)
- CD74 (CD74 molecule)
- HLA-DRA (major histocompatibility complex, class II, DR alpha)
- HLA-DPA1 (major histocompatibility complex, class II, DP alpha 1)
- HLA-DRB1 (major histocompatibility complex, class II, DR beta 1)
- PTPRC (protein tyrosine phosphatase receptor type C)
